Organism: Homo sapiens
Source: Harmonizome dataset GO Biological Process Annotations 2015
Set type: biological process

Genes (10):
WASF1, SCIN, CYFIP1, ABI2, BRK1, WHAMM, GSN, NCKAP1, WAS, WASL

Set: positive regulation of actin nucleation
Any process that activates or increases the frequency, rate or extent of actin nucleation, the initial step in the formation of an actin filament in which actin monomers combine to form a new filament. (Gene Ontology, GO_0051127)
Link: http://amigo.geneontology.org/amigo/term/GO:0051127
